GO term: amyloid-beta formation
Species: Mus musculus
Database: Gene Ontology annotations
Description: The generation of amyloid-beta by cleavage of the amyloid precursor protein (APP).
Identifier: GO:0034205
Synonyms: beta-amyloid formation; beta-amyloid polypeptide formation from amyloid precursor protein; beta-amyloid polypeptide formation from APP
Parent terms: is a amyloid precursor protein catabolic process; is a amyloid-beta metabolic process
Aspect: biological process
Evidence codes: IBA biological aspect of ancestor; IEA electronic annotation; IGI genetic interaction; IMP mutant phenotype; ISO sequence orthology; ISS sequence or structural similarity

Genes annotated directly (12):
- Abca7 (ATP-binding cassette, sub-family A member 7): involved in, IMP PMID:26260791; IEA; ISO
- Adam10 (a disintegrin and metallopeptidase domain 10): involved in, ISO
- Aph1a (aph1 homolog A, gamma secretase subunit): involved in, IBA; IEA; ISO
- Aph1b (aph1 homolog B, gamma secretase subunit): acts upstream of or within, IGI with Psen1 PMID:16371134; IGI with Ncstn PMID:16371134 | involved in, IBA; ISO
- Aph1c (aph1 homolog C, gamma secretase subunit): involved in, IBA; ISO
- Apoa1 (apolipoprotein A-I): involved in, IEA; ISO
- Bace1 (beta-site APP cleaving enzyme 1): involved in, IEA; ISO
- Ncstn (nicastrin): acts upstream of or within, IGI with Psen1 PMID:16371134; IGI with Aph1b PMID:16371134 | involved in, ISS; IEA; ISO
- Psen1 (presenilin 1): acts upstream of or within, IGI with Ncstn PMID:16371134; IGI with Aph1b PMID:16371134; IMP PMID:16371134; IMP (occurs in fibroblast) PMID:20130175 | involved in, ISS; IBA; IEA; ISO
- Psen2 (presenilin 2): involved in, ISS; IBA; ISO
- Psenen (presenilin enhancer gamma secretase subunit): involved in, ISS; IEA; ISO
- Sorl1 (sortilin-related receptor, LDLR class A repeats-containing): acts upstream of or within, ISO
